Organism: Homo sapiens
Source: DGIdb

Targets (14):
- AHR (aryl hydrocarbon receptor): DTC
- ALDH1A1 (aldehyde dehydrogenase 1 family member A1): DTC
- GMNN (geminin DNA replication inhibitor): DTC
- HPGD (15-hydroxyprostaglandin dehydrogenase): DTC
- KDM4A (lysine demethylase 4A): DTC
- NFE2L2 (NFE2 like bZIP transcription factor 2): DTC
- NR1H4 (nuclear receptor subfamily 1 group H member 4): DTC
- PLK1 (polo like kinase 1): DTC
- RAPGEF4 (Rap guanine nucleotide exchange factor 4): DTC
- RORC (RAR related orphan receptor C): DTC
- TP53 (tumor protein p53): DTC
- TSHR (thyroid stimulating hormone receptor): DTC
- USP1 (ubiquitin specific peptidase 1): DTC
- VDR (vitamin D receptor): DTC

Compound: PENTACHLOROPHENOL
